Relations of Homo sapiens BIRC3 in curated interaction databases, through Pathway Commons (part 2 of 2)

BIRC3 interacts with NDFIP2 (BioGRID) [PMID 30948266]; NDUFA10 (BioGRID) [PMID 30948266]; NDUFA4 (BioGRID) [PMID 30948266]; NDUFS1 (BioGRID) [PMID 30948266]; NDUFS2 (BioGRID) [PMID 30948266]; NDUFS3 (BioGRID) [PMID 30948266]; NDUFS8 (BioGRID) [PMID 30948266]; NDUFV1 (BioGRID) [PMID 30948266]; NEK9 (BioGRID) [PMID 30948266]; NF1 (BioGRID) [PMID 30948266]; NFKB1 (BIND/IntAct/BioGRID) [PMID 15494311, 15829968, 25241761]; NHP2 (BioGRID) [PMID 30948266]; NIFK (BioGRID) [PMID 30948266]; NIPSNAP1 (BioGRID) [PMID 30948266]; NIPSNAP3A (BioGRID) [PMID 30948266]; NLRP12 (IntAct) [PMID 32226298]; NMD3 (BioGRID) [PMID 30948266]; NME2 (BioGRID) [PMID 30948266]; NNT (BioGRID) [PMID 30948266]; NOC2L (BioGRID) [PMID 30948266]; NOC4L (BioGRID) [PMID 30948266]; NOD2 (BioGRID) [PMID 22607974]; NOL10 (BioGRID) [PMID 30948266]; NOL11 (BioGRID) [PMID 30948266]; NOL6 (BioGRID) [PMID 30948266].
BIRC3 interacts with NOL7 (BioGRID) [PMID 30948266]; NOL9 (BioGRID) [PMID 30948266]; NOLC1 (BioGRID) [PMID 30948266]; NOMO1 (BioGRID) [PMID 30948266]; NONO (BioGRID) [PMID 30948266]; NOP2 (BioGRID) [PMID 30948266]; NOP53 (BioGRID) [PMID 30948266]; NOP56 (BioGRID) [PMID 30948266]; NOP58 (BioGRID) [PMID 30948266]; NPEPPS (BioGRID) [PMID 30948266]; NPM1 (BioGRID) [PMID 30948266]; NPM3 (BioGRID) [PMID 30948266]; NSDHL (BioGRID) [PMID 30948266]; NSF (BioGRID) [PMID 30948266]; NT5DC2 (BioGRID) [PMID 30948266]; NUCKS1 (BioGRID) [PMID 30948266]; NUDC (BioGRID) [PMID 30948266]; NUDT21 (BioGRID) [PMID 30948266]; NUDT4 (BioGRID) [PMID 30948266]; NUMA1 (BioGRID) [PMID 30948266]; NUP107 (BioGRID) [PMID 30948266]; NUP133 (BioGRID) [PMID 30948266]; NUP153 (BioGRID) [PMID 30948266]; NUP155 (BioGRID) [PMID 30948266]; NUP160 (BioGRID) [PMID 30948266].
BIRC3 interacts with NUP188 (BioGRID) [PMID 30948266]; NUP205 (BioGRID) [PMID 30948266]; NUP210 (BioGRID) [PMID 30948266]; NUP214 (BioGRID) [PMID 30948266]; NUP35 (BioGRID) [PMID 30948266]; NUP50 (BioGRID) [PMID 30948266]; NUP62 (BioGRID) [PMID 30948266]; NUP88 (BioGRID) [PMID 30948266]; NUP93 (BioGRID) [PMID 30948266]; NUP98 (BioGRID) [PMID 30948266]; NXF1 (BioGRID) [PMID 30948266]; OAT (BioGRID) [PMID 30948266]; OGDH (BioGRID) [PMID 30948266]; OLA1 (BioGRID) [PMID 30948266]; ORC2 (BIND) [PMID 15910003]; OTUB1 (IntAct/BioGRID) [PMID 23524849, 30948266]; P4HB (BioGRID) [PMID 30948266]; PA2G4 (BioGRID) [PMID 30948266]; PABPC1 (BioGRID) [PMID 30948266]; PABPN1 (BioGRID) [PMID 30948266]; PACS2 (BioGRID) [PMID 24633224]; PAICS (BioGRID) [PMID 30948266]; PAK1IP1 (BioGRID) [PMID 30948266]; PARK7 (BioGRID) [PMID 30948266]; PARP1 (BioGRID) [PMID 30948266].
BIRC3 interacts with PAXBP1 (BioGRID) [PMID 30948266]; PBRM1 (BioGRID) [PMID 30948266]; PC (BioGRID) [PMID 30948266]; PCBP1 (BioGRID) [PMID 30948266]; PCMT1 (BioGRID) [PMID 30948266]; PCNA (BioGRID) [PMID 30948266]; PCYOX1 (BioGRID) [PMID 30948266]; PDCD11 (BioGRID) [PMID 30948266]; PDCD6IP (BioGRID) [PMID 30948266]; PDE12 (BioGRID) [PMID 30948266]; PDGFRB (BioGRID) [PMID 30948266]; PDHA1 (BioGRID) [PMID 30948266]; PDHB (BioGRID) [PMID 30948266]; PDIA3 (BioGRID) [PMID 30948266]; PDIA4 (BioGRID) [PMID 30948266]; PDIA6 (BioGRID) [PMID 30948266]; PDS5A (BioGRID) [PMID 30948266]; PDS5B (BioGRID) [PMID 30948266]; PDXK (BioGRID) [PMID 30948266]; PEAK1 (BioGRID) [PMID 30948266]; PEBP1 (BioGRID) [PMID 30948266]; PEF1 (BioGRID) [PMID 30948266]; PELI1 (BioGRID) [PMID 27248820]; PELP1 (BioGRID) [PMID 30948266]; PES1 (BioGRID) [PMID 30948266].
BIRC3 interacts with PFAS (BioGRID) [PMID 30948266]; PFKL (BioGRID) [PMID 30948266]; PFKM (BioGRID) [PMID 30948266]; PFN1 (BioGRID) [PMID 30948266]; PGAM1 (BioGRID) [PMID 30948266]; PGAM5 (BioGRID) [PMID 30948266]; PGD (BioGRID) [PMID 30948266]; PGK1 (BioGRID) [PMID 30948266]; PGRMC1 (BioGRID) [PMID 30948266]; PHB1 (BioGRID) [PMID 30948266]; PHB2 (BioGRID) [PMID 30948266]; PHF2 (BioGRID) [PMID 30948266]; PHF5A (BioGRID) [PMID 30948266]; PHF6 (BioGRID) [PMID 30948266]; PHGDH (BioGRID) [PMID 30948266]; PHIP (BioGRID) [PMID 30948266]; PIAS2 (BIND) [PMID 15580267]; PIM1 (BioGRID) [PMID 30948266]; PITRM1 (BioGRID) [PMID 30948266]; PKM (BioGRID) [PMID 30948266]; PKP1 (BioGRID) [PMID 30948266]; PLA2G15 (BioGRID) [PMID 30948266]; PLEKHA7 (BioGRID) [PMID 30948266]; PLPBP (BioGRID) [PMID 30948266]; PLRG1 (BioGRID) [PMID 30948266].
BIRC3 interacts with PLS3 (BioGRID) [PMID 30948266]; PMPCA (BioGRID) [PMID 30948266]; PMPCB (BioGRID) [PMID 30948266]; PNN (BioGRID) [PMID 30948266]; PNPLA8 (BioGRID) [PMID 30948266]; POGZ (BioGRID) [PMID 30948266]; POLD1 (BioGRID) [PMID 30948266]; POLDIP2 (BioGRID) [PMID 30948266]; POLDIP3 (BioGRID) [PMID 30948266]; POLR1A (BioGRID) [PMID 30948266]; POLR2A (BIND/BioGRID) [PMID 15565158, 15808510, 15829968, 15899964, 30948266]; POLR2B (BioGRID) [PMID 30948266]; POLRMT (BioGRID) [PMID 30948266]; POR (BioGRID) [PMID 30948266]; PPA1 (BioGRID) [PMID 30948266]; PPA2 (BioGRID) [PMID 30948266]; PPIA (BioGRID) [PMID 30948266]; PPIB (BioGRID) [PMID 30948266]; PPP1CA (BioGRID) [PMID 30948266]; PPP2CA (BioGRID) [PMID 30948266]; PPP2R1A (BioGRID) [PMID 30948266]; PPP2R2A (BioGRID) [PMID 30948266]; PPP5C (BioGRID) [PMID 30948266]; PRC1 (BioGRID) [PMID 30948266]; PRDM2 (BioGRID) [PMID 30948266].
BIRC3 interacts with PRDM7 (BioGRID) [PMID 30948266]; PRDX1 (BioGRID) [PMID 30948266]; PRDX2 (BioGRID) [PMID 30948266]; PRDX3 (BioGRID) [PMID 30948266]; PRDX4 (BioGRID) [PMID 30948266]; PRDX6 (BioGRID) [PMID 30948266]; PRKACA (BioGRID) [PMID 30948266]; PRKAR1A (BioGRID) [PMID 30948266]; PRKAR2A (BioGRID) [PMID 30948266]; PRKCD (BioGRID) [PMID 30948266]; PRKCSH (BioGRID) [PMID 30948266]; PRKD2 (BioGRID) [PMID 30948266]; PRKDC (BioGRID) [PMID 30948266]; PRMT1 (BioGRID) [PMID 30948266]; PRMT5 (BioGRID) [PMID 30948266]; PRPF19 (BioGRID) [PMID 30948266]; PRPF4 (BioGRID) [PMID 30948266]; PRPF40A (BioGRID) [PMID 30948266]; PRPF6 (BioGRID) [PMID 30948266]; PRPF8 (BioGRID) [PMID 30948266]; PRPS1 (BioGRID) [PMID 30948266]; PSAT1 (BioGRID) [PMID 30948266]; PSIP1 (BioGRID) [PMID 30948266]; PSMA1 (BioGRID) [PMID 30948266]; PSMA3 (BioGRID) [PMID 30948266].
BIRC3 interacts with PSMA4 (BioGRID) [PMID 30948266]; PSMA5 (BioGRID) [PMID 30948266]; PSMA6 (BioGRID) [PMID 30948266]; PSMA7 (BioGRID) [PMID 30948266]; PSMB1 (BioGRID) [PMID 30948266]; PSMB2 (BioGRID) [PMID 30948266]; PSMB5 (BioGRID) [PMID 30948266]; PSMC1 (BioGRID) [PMID 30948266]; PSMC3 (BioGRID) [PMID 30948266]; PSMC4 (BioGRID) [PMID 30948266]; PSMC5 (BioGRID) [PMID 30948266]; PSMC6 (BioGRID) [PMID 30948266]; PSMD1 (BioGRID) [PMID 30948266]; PSMD11 (BioGRID) [PMID 30948266]; PSMD12 (BioGRID) [PMID 30948266]; PSMD13 (BioGRID) [PMID 30948266]; PSMD14 (BioGRID) [PMID 30948266]; PSMD3 (BioGRID) [PMID 30948266]; PSMD4 (BioGRID) [PMID 30948266]; PSMD6 (BioGRID) [PMID 30948266]; PSMD7 (BioGRID) [PMID 30948266]; PSMD8 (BioGRID) [PMID 30948266]; PSME3 (BioGRID) [PMID 30948266]; PSPC1 (BioGRID) [PMID 30948266]; PTBP1 (BioGRID) [PMID 30948266].
BIRC3 interacts with PTCD3 (BioGRID) [PMID 30948266]; PTGES3 (BioGRID) [PMID 30948266]; PTPN1 (BioGRID) [PMID 30948266]; PUF60 (BioGRID) [PMID 30948266]; PUM1 (BioGRID) [PMID 30948266]; PUS1 (BioGRID) [PMID 30948266]; PWP2 (BioGRID) [PMID 30948266]; PYCR1 (BioGRID) [PMID 30948266]; PYCR2 (BioGRID) [PMID 30948266]; QARS1 (BioGRID) [PMID 30948266]; RAB11A (BioGRID) [PMID 30948266]; RAB1A (BioGRID) [PMID 30948266]; RAB2A (BioGRID) [PMID 30948266]; RAB7A (BioGRID) [PMID 30948266]; RAB9A (BioGRID) [PMID 30948266]; RAC1 (BioGRID) [PMID 30948266]; RACGAP1 (BioGRID) [PMID 30948266]; RACK1 (BioGRID) [PMID 30948266]; RAD21 (BioGRID) [PMID 30948266]; RAD23B (BioGRID) [PMID 30948266]; RAD50 (BioGRID) [PMID 30948266]; RAF1 (BioGRID) [PMID 19011619]; RALA (BioGRID) [PMID 30948266]; RALY (BioGRID) [PMID 30948266]; RAN (BioGRID) [PMID 30948266].
BIRC3 interacts with RANBP1 (BioGRID) [PMID 30948266]; RANBP2 (BioGRID) [PMID 30948266]; RANGAP1 (BioGRID) [PMID 30948266]; RAP1B (BioGRID) [PMID 30948266]; RARA (BioGRID) [PMID 30948266]; RARS1 (BioGRID) [PMID 30948266]; RASAL2 (BioGRID) [PMID 30948266]; RB1 (BIND) [PMID 15716956]; RBBP4 (BioGRID) [PMID 30948266]; RBBP5 (BioGRID) [PMID 30948266]; RBCK1 (IntAct/BioGRID) [PMID 23524849]; RBL2 (BIND) [PMID 15525513]; RBM14 (BioGRID) [PMID 30948266]; RBM15 (BioGRID) [PMID 30948266]; RBM15B (BioGRID) [PMID 30948266]; RBM19 (BioGRID) [PMID 30948266]; RBM22 (BioGRID) [PMID 30948266]; RBM25 (BioGRID) [PMID 30948266]; RBM26 (BioGRID) [PMID 30948266]; RBM39 (BioGRID) [PMID 30948266]; RBM4 (BioGRID) [PMID 30948266]; RBM5 (BioGRID) [PMID 30948266]; RBMX (BioGRID) [PMID 30948266]; RCC1 (BioGRID) [PMID 30948266]; RCC2 (BioGRID) [PMID 30948266].
BIRC3 interacts with RCHY1 (BioGRID) [PMID 21988832]; RCL1 (BioGRID) [PMID 30948266]; RCN2 (BioGRID) [PMID 30948266]; RDH11 (BioGRID) [PMID 30948266]; REL (BioGRID) [PMID 25565375]; RELA (BIND) [PMID 15494311, 15652748, 15660126]; REXO4 (BioGRID) [PMID 30948266]; RFC1 (BioGRID) [PMID 30948266]; RFC2 (BioGRID) [PMID 30948266]; RFC3 (BioGRID) [PMID 30948266]; RFC4 (BioGRID) [PMID 30948266]; RFC5 (BioGRID) [PMID 30948266]; RHOA (BioGRID) [PMID 30948266]; RIC8B (BioGRID) [PMID 30948266]; RIF1 (BioGRID) [PMID 30948266]; RIOX2 (BioGRID) [PMID 30948266]; RIPK1 (IntAct/BioGRID/HPRD) [PMID 12887920, 16547522, 18570872, 21113135, 21931591, 23972990 and 4 more]; RIPK2 (IntAct/BioGRID/HPRD) [PMID 9642260, 9705938, 19464198, 21931591]; RIPK3 (IntAct/BioGRID) [PMID 21931591]; RIPK4 (IntAct/BioGRID) [PMID 21931591]; RNF2 (BioGRID) [PMID 30948266]; RNF20 (BioGRID) [PMID 30948266]; RNF31 (IntAct/BioGRID) [PMID 23524849]; RNPEP (BioGRID) [PMID 30948266]; RNPS1 (BioGRID) [PMID 30948266].
BIRC3 interacts with RO60 (BioGRID) [PMID 30948266]; RPA1 (BioGRID) [PMID 30948266]; RPA2 (BioGRID) [PMID 30948266]; RPF2 (BioGRID) [PMID 30948266]; RPL10 (BioGRID) [PMID 30948266]; RPL10A (BioGRID) [PMID 30948266]; RPL12 (BioGRID) [PMID 30948266]; RPL13 (BioGRID) [PMID 30948266]; RPL13A (BioGRID) [PMID 30948266]; RPL14 (BioGRID) [PMID 30948266]; RPL15 (BioGRID) [PMID 30948266]; RPL17 (BioGRID) [PMID 30948266]; RPL18 (BioGRID) [PMID 30948266]; RPL18A (BioGRID) [PMID 30948266]; RPL19 (BioGRID) [PMID 30948266]; RPL21 (BioGRID) [PMID 30948266]; RPL22 (BioGRID) [PMID 30948266]; RPL23 (BioGRID) [PMID 30948266]; RPL23A (BioGRID) [PMID 30948266]; RPL24 (BioGRID) [PMID 30948266]; RPL26L1 (BioGRID) [PMID 30948266]; RPL27 (BioGRID) [PMID 30948266]; RPL27A (BioGRID) [PMID 30948266]; RPL28 (BioGRID) [PMID 30948266]; RPL29 (BioGRID) [PMID 30948266].
BIRC3 interacts with RPL3 (BioGRID) [PMID 30948266]; RPL30 (BioGRID) [PMID 30948266]; RPL31 (BioGRID) [PMID 30948266]; RPL35 (BioGRID) [PMID 30948266]; RPL35A (BioGRID) [PMID 30948266]; RPL36 (BioGRID) [PMID 30948266]; RPL36A (BioGRID) [PMID 30948266]; RPL37A (BioGRID) [PMID 30948266]; RPL38 (BioGRID) [PMID 30948266]; RPL4 (BioGRID) [PMID 30948266]; RPL5 (BioGRID) [PMID 30948266]; RPL6 (BioGRID) [PMID 30948266]; RPL7 (BioGRID) [PMID 30948266]; RPL7A (BioGRID) [PMID 30948266]; RPL7L1 (BioGRID) [PMID 30948266]; RPL8 (BioGRID) [PMID 30948266]; RPL9 (BioGRID) [PMID 30948266]; RPL9P7 (BioGRID) [PMID 30948266]; RPL9P8 (BioGRID) [PMID 30948266]; RPLP0 (BioGRID) [PMID 30948266]; RPLP1 (BioGRID) [PMID 30948266]; RPLP2 (BioGRID) [PMID 30948266]; RPN1 (BioGRID) [PMID 30948266]; RPN2 (BioGRID) [PMID 30948266]; RPRD1A (BioGRID) [PMID 30948266].
BIRC3 interacts with RPRD1B (BioGRID) [PMID 30948266]; RPS10 (BioGRID) [PMID 30948266]; RPS11 (BioGRID) [PMID 30948266]; RPS12 (BioGRID) [PMID 30948266]; RPS13 (BioGRID) [PMID 30948266]; RPS14 (BioGRID) [PMID 30948266]; RPS15A (BioGRID) [PMID 30948266]; RPS16 (BioGRID) [PMID 30948266]; RPS17 (BioGRID) [PMID 30948266]; RPS18 (BioGRID) [PMID 30948266]; RPS19 (BioGRID) [PMID 30948266]; RPS2 (BioGRID) [PMID 30948266]; RPS20 (BioGRID) [PMID 30948266]; RPS23 (BioGRID) [PMID 30948266]; RPS24 (BioGRID) [PMID 30948266]; RPS25 (BioGRID) [PMID 30948266]; RPS26 (BioGRID) [PMID 30948266]; RPS27 (BioGRID) [PMID 30948266]; RPS27A (DIP/HPRD) [PMID 16510124, 22902369]; RPS3 (BioGRID) [PMID 30948266]; RPS3A (BioGRID) [PMID 30948266]; RPS4X (BioGRID) [PMID 30948266]; RPS5 (BioGRID) [PMID 30948266]; RPS6 (BioGRID) [PMID 30948266]; RPS7 (BioGRID) [PMID 30948266].
BIRC3 interacts with RPS8 (BioGRID) [PMID 30948266]; RPS9 (BioGRID) [PMID 30948266]; RPSA (BioGRID) [PMID 30948266]; RPTOR (BioGRID) [PMID 30948266]; RRBP1 (BioGRID) [PMID 30948266]; RRP1 (BioGRID) [PMID 30948266]; RRP12 (BioGRID) [PMID 30948266]; RRP15 (BioGRID) [PMID 30948266]; RRP1B (BioGRID) [PMID 30948266]; RRP7A (BioGRID) [PMID 30948266]; RRP9 (BioGRID) [PMID 30948266]; RSL1D1 (BioGRID) [PMID 30948266]; RTCB (BioGRID) [PMID 30948266]; RTN3 (BioGRID) [PMID 30948266]; RTN4 (BioGRID) [PMID 30948266]; RTRAF (BioGRID) [PMID 30948266]; RUVBL1 (BIND/BioGRID) [PMID 15829968, 30948266]; RUVBL2 (BIND/BioGRID) [PMID 15829968, 30948266]; S100A8 (BioGRID) [PMID 30948266]; S100A9 (BioGRID) [PMID 30948266]; SACM1L (BioGRID) [PMID 30948266]; SAFB (BioGRID) [PMID 30948266]; SAMHD1 (BioGRID) [PMID 30948266]; SAMM50 (BioGRID) [PMID 30948266]; SAR1A (BioGRID) [PMID 30948266].
BIRC3 interacts with SARS1 (BioGRID) [PMID 30948266]; SART1 (BioGRID) [PMID 30948266]; SART3 (BioGRID) [PMID 30948266]; SCAMP2 (BioGRID) [PMID 30948266]; SCAMP3 (BioGRID) [PMID 30948266]; SCPEP1 (BioGRID) [PMID 30948266]; SDCBP (BioGRID) [PMID 30948266]; SDHA (BioGRID) [PMID 30948266]; SDHB (BioGRID) [PMID 30948266]; SEC11A (BioGRID) [PMID 30948266]; SEC22B (BioGRID) [PMID 30948266]; SEC23A (BioGRID) [PMID 30948266]; SEC23IP (BioGRID) [PMID 30948266]; SEC31A (BioGRID) [PMID 30948266]; SEC61A1 (BioGRID) [PMID 30948266]; SEC61B (BioGRID) [PMID 30948266]; SEC63 (BioGRID) [PMID 30948266]; SEPTIN2 (BioGRID) [PMID 30948266]; SEPTIN4 (BioGRID) [PMID 21869827]; SEPTIN7 (BioGRID) [PMID 30948266]; SERBP1 (BioGRID) [PMID 30948266]; SERPINB12 (BioGRID) [PMID 30948266]; SERPINB13 (BIND) [PMID 15829968]; SERPINB3 (BioGRID) [PMID 30948266]; SERPINH1 (BioGRID) [PMID 30948266].
BIRC3 interacts with SET (BioGRID) [PMID 30948266]; SF1 (BioGRID) [PMID 30948266]; SF3A1 (BioGRID) [PMID 30948266]; SF3A3 (BioGRID) [PMID 30948266]; SF3B1 (BioGRID) [PMID 30948266]; SF3B2 (BioGRID) [PMID 30948266]; SF3B3 (BioGRID) [PMID 30948266]; SFPQ (BioGRID) [PMID 30948266]; SFXN1 (BioGRID) [PMID 30948266]; SFXN3 (BioGRID) [PMID 30948266]; SGO2 (BioGRID) [PMID 30948266]; SHARPIN (IntAct) [PMID 27070702]; SHMT2 (BioGRID) [PMID 30948266]; SKIC8 (IntAct/BioGRID) [PMID 23524849]; SLC16A1 (BioGRID) [PMID 30948266]; SLC1A5 (BioGRID) [PMID 30948266]; SLC25A11 (BioGRID) [PMID 30948266]; SLC25A13 (BioGRID) [PMID 30948266]; SLC25A22 (BioGRID) [PMID 30948266]; SLC25A24 (BioGRID) [PMID 30948266]; SLC25A3 (BioGRID) [PMID 30948266]; SLC25A5 (BioGRID) [PMID 30948266]; SLC38A2 (BioGRID) [PMID 30948266]; SLC3A2 (BioGRID) [PMID 30948266]; SLC5A2 (BioGRID) [PMID 30948266].
BIRC3 interacts with SLC7A5 (BioGRID) [PMID 30948266]; SLIRP (BioGRID) [PMID 30948266]; SLTM (BioGRID) [PMID 30948266]; SMARCA4 (BioGRID) [PMID 30948266]; SMARCA5 (BioGRID) [PMID 30948266]; SMARCAD1 (BioGRID) [PMID 30948266]; SMARCC1 (BioGRID) [PMID 30948266]; SMARCE1 (BioGRID) [PMID 30948266]; SMC1A (BioGRID) [PMID 30948266]; SMC2 (BioGRID) [PMID 30948266]; SMC3 (BioGRID) [PMID 30948266]; SMC4 (BioGRID) [PMID 30948266]; SMC6 (BioGRID) [PMID 30948266]; SMCHD1 (BioGRID) [PMID 30948266]; SMU1 (BioGRID) [PMID 30948266]; SND1 (BioGRID) [PMID 30948266]; SNRNP200 (BioGRID) [PMID 30948266]; SNRNP40 (BioGRID) [PMID 30948266]; SNRNP70 (BioGRID) [PMID 30948266]; SNRPA (BioGRID) [PMID 30948266]; SNRPA1 (BioGRID) [PMID 30948266]; SNRPB (BioGRID) [PMID 30948266]; SNRPB2 (BioGRID) [PMID 30948266]; SNRPD1 (BioGRID) [PMID 30948266]; SNRPD2 (BioGRID) [PMID 30948266].
BIRC3 interacts with SNRPD3 (BioGRID) [PMID 30948266]; SNU13 (BioGRID) [PMID 30948266]; SNW1 (BioGRID) [PMID 30948266]; SNX2 (BioGRID) [PMID 30948266]; SNX7 (IntAct/BioGRID) [PMID 21988832]; SP1 (BIND) [PMID 11988536]; SPDL1 (BioGRID) [PMID 30948266]; SPEN (BioGRID) [PMID 30948266]; SPHK1 (BioGRID) [PMID 24464131]; SPTAN1 (BioGRID) [PMID 30948266]; SPTBN1 (BioGRID) [PMID 30948266]; SPTLC1 (BioGRID) [PMID 30948266]; SQSTM1 (BioGRID) [PMID 30948266]; SRF (BIND) [PMID 15806162]; SRP14 (BioGRID) [PMID 30948266]; SRP68 (BioGRID) [PMID 30948266]; SRP72 (BioGRID) [PMID 30948266]; SRPRB (BioGRID) [PMID 30948266]; SRRM2 (BioGRID) [PMID 30948266]; SRRT (BioGRID) [PMID 30948266]; SRSF1 (BioGRID) [PMID 30948266]; SRSF10 (BioGRID) [PMID 30948266]; SRSF2 (BioGRID) [PMID 30948266]; SRSF3 (BioGRID) [PMID 30948266]; SRSF5 (BioGRID) [PMID 30948266].
BIRC3 interacts with SRSF6 (BioGRID) [PMID 30948266]; SRSF7 (BioGRID) [PMID 30948266]; SRSF9 (BioGRID) [PMID 30948266]; SSB (BioGRID) [PMID 30948266]; SSBP1 (BioGRID) [PMID 30948266]; SSR1 (BioGRID) [PMID 30948266]; SSR4 (BioGRID) [PMID 30948266]; SSRP1 (BioGRID) [PMID 30948266]; ST13 (BioGRID) [PMID 30948266]; STAG2 (BioGRID) [PMID 30948266]; STARD9 (BioGRID) [PMID 30948266]; STAU1 (BioGRID) [PMID 30948266]; STIP1 (BioGRID) [PMID 30948266]; STOML2 (BioGRID) [PMID 30948266]; STRAP (BioGRID) [PMID 30948266]; STT3A (BioGRID) [PMID 30948266]; STT3B (BioGRID) [PMID 30948266]; STX12 (BioGRID) [PMID 30948266]; STX16 (BioGRID) [PMID 30948266]; SUCLA2 (BioGRID) [PMID 30948266]; SUMO1 (BioGRID) [PMID 21988832, 30948266]; SUPT16H (BioGRID) [PMID 30948266]; SUPT5H (BioGRID) [PMID 30948266]; SUPT6H (BioGRID) [PMID 30948266]; SUPV3L1 (BioGRID) [PMID 30948266].
BIRC3 interacts with SUZ12 (BioGRID) [PMID 30948266]; SYAP1 (BioGRID) [PMID 30948266]; SYNCRIP (BioGRID) [PMID 30948266]; SYNE1 (BioGRID) [PMID 30948266]; SYNE2 (BioGRID) [PMID 30948266]; TAB1 (IntAct/BioGRID) [PMID 23524849]; TAB2 (BIND) [PMID 15829968]; TAF1 (BIND) [PMID 15899964, 15988478]; TAGLN2 (BioGRID) [PMID 30948266]; TALDO1 (BioGRID) [PMID 30948266]; TANK (IntAct/BioGRID) [PMID 23524849]; TARDBP (BioGRID) [PMID 30948266]; TARS1 (BioGRID) [PMID 30948266]; TARS2 (BioGRID) [PMID 30948266]; TBL3 (BioGRID) [PMID 30948266]; TCERG1 (BioGRID) [PMID 30948266]; TCOF1 (BioGRID) [PMID 30948266]; TCP1 (BioGRID) [PMID 30948266]; TDRD6 (BioGRID) [PMID 30948266]; TESK1 (BioGRID) [PMID 30948266]; TFG (BioGRID) [PMID 30948266]; TFRC (BioGRID) [PMID 30948266]; TGM3 (BioGRID) [PMID 30948266]; THOC1 (BioGRID) [PMID 30948266]; THOC2 (BioGRID) [PMID 30948266].
BIRC3 interacts with THOC3 (BioGRID) [PMID 30948266]; THRAP3 (BioGRID) [PMID 30948266]; TICAM1 (HPRD) [PMID 19898473]; TIMM44 (BioGRID) [PMID 30948266]; TIMM50 (BioGRID) [PMID 30948266]; TKT (BioGRID) [PMID 30948266]; TLN1 (BioGRID) [PMID 30948266]; TLN2 (BioGRID) [PMID 30948266]; TLR3 (BioGRID) [PMID 27810922]; TLR4 (HPRD) [PMID 19898473]; TM9SF2 (BioGRID) [PMID 30948266]; TM9SF3 (BioGRID) [PMID 30948266]; TMED9 (BioGRID) [PMID 30948266]; TMEM117 (BioGRID) [PMID 30948266]; TMEM201 (BioGRID) [PMID 30948266]; TMEM33 (BioGRID) [PMID 30948266]; TMEM43 (BioGRID) [PMID 30948266]; TMPO (BioGRID) [PMID 30948266]; TMX1 (BioGRID) [PMID 30948266]; TNF (IntAct/BioGRID) [PMID 21822306, 34853447]; TNFAIP3 (BioGRID) [PMID 24008839]; TNFRSF1A (BioGRID/HPRD) [PMID 12887920, 18939944, 19815541, 30420664]; TNFRSF1B (BioGRID) [PMID 29378181]; TNFSF14 (HPRD) [PMID 12571250]; TOMM40 (BioGRID) [PMID 30948266].
BIRC3 interacts with TOMM70 (BioGRID) [PMID 30948266]; TOP2A (BioGRID) [PMID 30948266]; TOP2B (BioGRID) [PMID 30948266]; TOR1AIP1 (BioGRID) [PMID 30948266]; TP53 (BIND/BioGRID) [PMID 15897882, 30948266]; TP73 (BIND) [PMID 15175157, 15893728]; TPI1 (BioGRID) [PMID 30948266]; TPM3 (BioGRID) [PMID 30948266]; TPR (BioGRID) [PMID 30948266]; TRA2A (BioGRID) [PMID 30948266]; TRA2B (BioGRID) [PMID 30948266]; TRADD (HPRD) [PMID 8943045, 12887920]; TRAF1 (BIND/IntAct/BioGRID/HPRD) [PMID 9384571, 11907583, 23524849, 25241761, 25996949, 30948266 and 1 more]; TRAF2 (BIND/IntAct/BioGRID/HPRD) [PMID 8548810, 8643514, 9384571, 10753917, 11907583, 12571250 and 18 more]; TRAF3 (IntAct/BioGRID/HPRD) [PMID 12571250, 18997794, 20097753, 23524849, 23612708, 33608556]; TRAF6 (IntAct/BioGRID/HPRD) [PMID 19898473, 20097753, 23524849, 24464131, 29545793]; TRAP1 (BioGRID) [PMID 30948266]; TRIM14 (BioGRID) [PMID 30948266]; TRIM28 (BioGRID) [PMID 30948266]; TRIM32 (BioGRID) [PMID 21628460]; TRIM4 (BioGRID) [PMID 30948266]; TRIO (BioGRID) [PMID 30948266]; TRIP13 (BioGRID) [PMID 30948266]; TRMT10C (BioGRID) [PMID 30948266]; TSFM (BioGRID) [PMID 30948266].
BIRC3 interacts with TSG101 (BioGRID) [PMID 30948266]; TTC3 (BioGRID) [PMID 30948266]; TTN (BioGRID) [PMID 30948266]; TUBA1B (BioGRID) [PMID 30948266]; TUFM (BioGRID) [PMID 30948266]; TXLNA (BioGRID) [PMID 30948266]; TXN (BioGRID) [PMID 30948266]; TXNDC5 (BioGRID) [PMID 30948266]; U2AF1 (BioGRID) [PMID 30948266]; U2AF2 (BioGRID) [PMID 30948266]; U2SURP (BioGRID) [PMID 30948266]; UBA1 (IntAct/BioGRID) [PMID 23524849, 25260751, 30948266]; UBA52 (DIP/HPRD) [PMID 16510124, 22902369]; UBA6 (BioGRID) [PMID 30948266]; UBAP2L (BioGRID) [PMID 30948266]; UBB (DIP/BioGRID/HPRD) [PMID 16510124, 22902369, 30948266]; UBC (IntAct/DIP/BioGRID/HPRD) [PMID 16510124, 18931663, 22902369, 23259674, 25494483]; UBE2D1 (BIND/IntAct/BioGRID) [PMID 12525502, 15494311, 16395405, 21113135, 21931591, 24633224 and 1 more]; UBE2D2 (IntAct/DIP/BioGRID) [PMID 11724934, 11907583, 12525502, 16547522, 18784070, 21113135 and 5 more]; UBE2D3 (BioGRID) [PMID 12525502, 21113135, 21331077]; UBE2I (BioGRID) [PMID 21113135]; UBE2J1 (HPRD) [PMID 15861135]; UBE2L3 (BioGRID) [PMID 12525502]; UBE2M (BioGRID) [PMID 30948266]; UBE2N (IntAct/BioGRID/HPRD) [PMID 16547522, 18635759, 19690564, 19898473, 25260751, 28244869].
BIRC3 interacts with UBE2Q2 (BioGRID) [PMID 21113135]; UBE2V1 (IntAct/BioGRID) [PMID 16547522, 18570872, 25260751]; UBE3C (BioGRID) [PMID 30948266]; UBE4A (BioGRID) [PMID 30948266]; UBR4 (IntAct/BioGRID) [PMID 23524849]; UBTF (BioGRID) [PMID 30948266]; UBXN1 (BioGRID) [PMID 18775313, 25681446]; UCHL1 (BioGRID) [PMID 30948266]; UCHL5 (BioGRID) [PMID 30948266]; UFL1 (BioGRID) [PMID 30948266]; UGGT1 (BioGRID) [PMID 30948266]; UPF1 (BioGRID) [PMID 30948266]; UQCRC1 (BioGRID) [PMID 30948266]; UQCRC2 (BioGRID) [PMID 30948266]; URB1 (BioGRID) [PMID 30948266]; URB2 (BioGRID) [PMID 30948266]; USO1 (BioGRID) [PMID 30948266]; USP10 (BioGRID) [PMID 30948266]; USP15 (IntAct/BioGRID) [PMID 23524849]; USP19 (BioGRID) [PMID 21849505, 30948266]; USP35 (BioGRID) [PMID 35022505]; USP7 (IntAct/BioGRID) [PMID 23524849, 30948266]; USP9X (IntAct/BioGRID) [PMID 23524849, 30948266]; UTP14A (BioGRID) [PMID 30948266]; UTP15 (BioGRID) [PMID 30948266].
BIRC3 interacts with UTP18 (BioGRID) [PMID 30948266]; UTP20 (BioGRID) [PMID 30948266]; UTP3 (BioGRID) [PMID 30948266]; UTP4 (BioGRID) [PMID 30948266]; UTP6 (BioGRID) [PMID 30948266]; VAPA (BioGRID) [PMID 30948266]; VAPB (BioGRID) [PMID 30948266]; VARS1 (BioGRID) [PMID 30948266]; VAT1 (BioGRID) [PMID 30948266]; VCL (BioGRID) [PMID 30948266]; VDAC1 (BioGRID) [PMID 30948266]; VDAC2 (BioGRID) [PMID 30948266]; VDAC3 (BioGRID) [PMID 30948266]; VIM (BioGRID) [PMID 30948266]; VPS35 (BioGRID) [PMID 30948266]; VPS4A (BioGRID) [PMID 30948266]; VRK1 (BioGRID) [PMID 30948266]; WAPL (BioGRID) [PMID 30948266]; WARS1 (BioGRID) [PMID 30948266]; WDR1 (IntAct/BioGRID) [PMID 23524849]; WDR12 (BioGRID) [PMID 30948266]; WDR3 (BioGRID) [PMID 30948266]; WDR36 (BioGRID) [PMID 30948266]; WDR43 (BioGRID) [PMID 30948266]; WDR46 (BioGRID) [PMID 30948266].
BIRC3 interacts with WDR5 (BioGRID) [PMID 30948266]; WDR6 (BioGRID) [PMID 30948266]; WDR75 (BioGRID) [PMID 30948266]; WDR77 (BioGRID) [PMID 30948266]; WDR82 (IntAct/BioGRID) [PMID 23524849]; XAF1 (BioGRID) [PMID 17613533]; XIAP (BioGRID) [PMID 17069460, 24552816, 30948266]; XPO1 (BioGRID) [PMID 30948266]; XPO5 (BioGRID) [PMID 30948266]; XRCC5 (BIND/BioGRID) [PMID 15910003, 30948266]; XRCC6 (BioGRID) [PMID 30948266]; XRN2 (BioGRID) [PMID 30948266]; YARS1 (BioGRID) [PMID 30948266]; YARS2 (BioGRID) [PMID 30948266]; YBX1 (BioGRID) [PMID 30948266]; YBX3 (BioGRID) [PMID 30948266]; YOD1 (BioGRID) [PMID 28244869]; YWHAE (BIND/BioGRID) [PMID 15494311, 30948266]; ZBTB17 (BIND) [PMID 15856024]; ZBTB33 (BIND) [PMID 15543138]; ZC3H11A (BioGRID) [PMID 30948266]; ZC3H15 (BioGRID) [PMID 30948266]; ZC3HAV1 (BioGRID) [PMID 30948266]; ZC3HAV1L (BioGRID) [PMID 30948266]; ZFAND2A (BioGRID) [PMID 31540997].
BIRC3 interacts with ZFR (BioGRID) [PMID 30948266]; ZNF207 (BioGRID) [PMID 30948266]; ZNF280C (BioGRID) [PMID 30948266]; ZNF280D (BioGRID) [PMID 30948266]; ZNF326 (BioGRID) [PMID 30948266]; ZNF329 (BioGRID) [PMID 30948266]; ZRANB2 (BioGRID) [PMID 30948266].
BIRC3 is in a complex with CHUK (CORUM) [PMID 20005846]; IKBKB (CORUM) [PMID 20005846]; IKBKG (CORUM) [PMID 20005846]; MAP3K7 (CORUM) [PMID 20005846]; RBCK1 (CORUM) [PMID 20005846]; RIPK1 (CORUM) [PMID 20005846]; RNF31 (CORUM) [PMID 20005846]; TAB1 (CORUM) [PMID 20005846]; TAB2 (CORUM) [PMID 20005846]; TNF (CORUM) [PMID 20005846]; TNFRSF1A (CORUM) [PMID 20005846]; TNIP1 (CORUM) [PMID 20005846]; TRADD (CORUM) [PMID 20005846]; TRAF2 (CORUM) [PMID 20005846].